Organism: Mus musculus
Source: ChIP-Atlas target genes
Method: ChIP-seq peaks within 1 kb of the transcription start site, averaged over public experiments; at most 1,000 genes are listed

Genes ranked by mean peak score (1000):
Amdhd2, Gba1, Lamp1, Dpp7, Washc2, Asmt, Cdk4, Mfsd1, Ilf3, Spns1, Vps11, Clcn7, Zbtb40, Ap5z1, Paxip1, Dvl2, Ube2b, Tpp1, Sspn, Neurl2, Ctsa, Lztfl1, Commd9, Hexa, Mcoln1,
Tomt, G6pc3, Fcna, Rps29, Nme1, Lamtor1, Pdp2, Gbp7, Hjurp, A730008H23Rik, Dhx8, Osgep, Apex1, Alkbh7, Polg, Srsf2, Mfsd11, Slc38a7, Cdkn1a, Gramd1b, Rad9a, Adcy10, Scamp3, Rhobtb1, Socs2,
Bmal1, Tmcc3, Abca1, Tubb2a, Prkcsh, Odad3, Atp6v0d1, Wrnip1, Dcaf1, Snrpc, Nr1d1, Commd4, C3, Cluh, Oasl1, Tmem171, Tnfaip3, Dpp9, Utp3, Zmym6, Rab5if, Cln3, Ap5s1, Ech1, Sde2,
Cbs, Napa, Zfp719, Naa35, Apoa2, Dyrk1b, Garin5a, Emc10, Cnppd1, Kdm4c, Gbp10, Rpl27, Retreg2, Mrpl1, Ten1, Acox1, Ube2q1, Mthfr, Clcn6, Spen, Ctla2b, Repin1, Ppdpf, Mtmr14, Aox1,
Tpt1, Cltc, Pnpla3, Ahcyl1, Pla2g12a, Polr2a, Dhx35, Cenpu, Med4, Lpp, Eif2s1, Atp6v1d, Spty2d1, Vps33a, Trib1, Rffl, Arhgap12, Kbtbd7, Acaa1a, Cox20, Htra2, Adh1, Xrcc1, Rnase10, Denr,
Ddx20, Kifc1, Coq8a, Gnas, Myo18a, Dusp6, Aaas, Frat1, Ublcp1, Med23, Cst3, Nr6a1, Slc6a12, Rabgef1, Ifnar1, Trappc9, Irgm2, Tob2, Wdr81, Arsg, Sh3glb1, Tbl1xr1, Kxd1, Psmd3, Maz,
Rara, A630076J17Rik, Bkgd, Srebf1, Herpud2, Ube2j2, Mrpl44, Rbm25, Coq10b, Sh3gl1, Cep120, Nfkbia, Ptgr2, Ilrun, Idh1, Uspl1, Gatd1, Clp1, Snrpa, BC024978, Tchhl1, Lgals3bp, Vta1, Arih2, Ccdc107,
H4c3, Cox18, Gorasp2, Uvrag, Mrpl34, Myd88, H2-Q9, H2-Q7, Ubxn1, Zfp655, Dynlt2a2, Dynlt2a3, Nup54, Dlat, Tmem53, Lemd2, Rbks, Babam2, Eapp, Zfp113, Osgin1, Nuf2, Rdm1, Zbtb21, Polr2e,
Clec2d, Slx4ip, Mkks, Dyrk1a, Gbp6, Tcf4, Acadm, Ist1, Rchy1, Tiparp, Hal, St6gal1, Cnot10, Dhx16, Med6, Rptor, Bax, BC003965, Mgst1, Mlf2, Stat3, Nup188, Dolk, Rpl29, Dnajb12,
Ptp4a2, Kctd5, Nip7, Cog8, Elmod2, Ehd1, Cd276, Tfrc, Ccny, Stx16, Rmnd1, Dcph1, Tcte3, Armh1, Rarb, Psap, Wdfy2, U2surp, Tomm40l, Gpn3, Fam216a, Gclm, Tatdn2, Arhgap23, Selenop,
Pomp, Grn, Gtpbp4, Ahctf1, Dbi, 3110009E18Rik, Ndufs2, Sumf1, Gstm7, Epg5, Ints10, Nudt15, Acnat2, Ccnt1, Eif4g1, Zfp36l2, Cd300lf, H2-Q8, H2-Q6, Ptpn12, Por, Hpn, Atp6v0b, Mrpl30, Mitd1,
Dnajc16, Gns, Dnttip2, Dcp1a, Kifc5b, Ptk2, Hif1an, Slc39a13, Crem, Slc35a5, Atg3, Ift46, Rrn3, Prkag1, Fblim1, Flot1, Hexim2, Il1rn, Gmfb, Phb2, Emg1, Krr1, H2-L, H2-D1, Exosc4,
Ap1g1, Spink10, Fbxo38, Ap4e1, Mims1, Isy1, Mief1, Slc39a14, Ermardl2, Tspan4, Eif4ebp1, Znrf1, Gapdh, Rbm34, Smad6, Akap1, Pigm, Nlrp1b, Zfp658, Ubac2, Nudt1, Dohh, Rnmt, Lims1, Prkab1,
Tfb2m, Dido1, Cnst, Snrpe, Fyco1, Slc36a1, Stk38, Yipf2, Timm29, Plekhb1, Nsun6, Irf9, Cenpa, Ermardl1, Abhd8, Uck1, Thumpd3, H2-K1, Rbm39, Chordc1, Zc3h6, Dglucy, Ccl24, Cacul1, Usp36,
Echs1, Tor1aip2, Tor1aip1, Vps18, Etfdh, Ccnl1, 4930579G24Rik, Psma6, Rnasel, Frg1, Setd5, Zcchc7, Rpl38, Ube2f, Mtmr4, Myl6b, Akr1b7, Depp1, Hnrnph2, Gla, Polr1has, Polr1h, Arl5b, Iba57, Pafah2,
Tecpr2, Cinp, Irak2, Mrpl39, Picalm, Amz2, Pdap1, Bud31, Lonp2, Taco1, Pold3, Ankrd24, Atxn3, Ncbp3, Atg16l1, Slc25a45, Galk2, Camk2d, Rbpj, Nagpa, BC004004, Ppp1r11, Gstm1, Acadl, Acaa2,
Rwdd3, Adk, Ermard, Cops2, Furin, Atp6v1h, Spag9, Ogt, Atxn7l1, Cdc42ep4, Atp5mc2, Azin1, Slmap, Lsm4, Fbxl3, Rpl3, Rusc2, Srsf7, Itpkb, Tsku, Dmpk, Zc3h10, Klhl24, Adprs, Zfp623,
H4c14, Arap1, Nr1h2, Parp2, Ippk, Hsd3b7, Fus, Pcbp2, Polr3e, Spg11, Immt, Tchp, Atrnl1, Sec24a, Vps13d, Phf5a, Aco2, Zpr1, Mcur1, Ddx41, Cln8, Supt4a, Colgalt1, Lzts2, Ints1,
Trappc8, Baz1b, Ccm2, Man1b1, Nudt9, Tmem101, Rpl9, Lias, Arpin, Ankrd40, Arrdc2, C9orf72, Ptcd1, Ndufs7, Gm20346, Cpsf4, Sirt6, Mlycd, Dclre1b, Ap4b1, Prkrip1, Yars1, S100pbp, Arf4, Esyt2,
Pemt, Dusp1, Ticam1, Sh3pxd2a, Sass6, Uroc1, Crebzf, Polr2j, Trp53rkb, Timm10, Gstm4, Vps29, Rad9b, Mrpl52, Tex14, Irf2, Kat7, Ltbr, Mtrnr2l7, Dus1l, Tinf2, Fam149b, Ecd, Ppp6c, Thrap3,
Gadd45g, Hspa4, Tesk1, Phaf1, Ndufb7, Fam168a, Zfp384, Bloc1s1, Rarg, Hp, Tmem229b, Acadsb, Arpc2, Neil1, Caap1, Ifit3b, Rer1, Morn1, Vps33b, Atat1, Setx, Flt3l, Mdc1, Zfp317, Ikzf5,
Elp5, Ctdnep1, Rcan1, Leprotl1, Eif1, Bltp1, Nr0b2, Tor4a, Hhex, Tssc4, Cops7a, Gbp3, Tmem140, Sphk2, Ptcd2, Mrps27, Gins4, Eif5, Ppip5k2, Gin1, Unc119, Fubp3, Cxxc1, Lrrc8a, Zfpl1,
Prmt5, Cdca5, Pip4p1, Surf6, Akt2, Acsl1, Smg7, Slc35a4, Apbb3, Tmed2, Cnpy3, Xtbd1, Pdss1, Fam222a, Junb, Oxnad1, Dph3, Prkce, Creld2, Alg12, Csrp3, Eps15, Dennd6b, Lsg1, Etv5,
Rnf185, Ndufv1, Ppp4r3b, Vmp1, Vnn3, Cfap20, Cish, Acy1, Slc25a51, Lair1, Chchd5, Mrpl11, Orc4, Mbd5, Tada1, Natd1, Psmc6, Gosr1, Pgghg, Acbd5, Mideas, Abr, Dlc1, Rps27l, Sft2d1,
Ifi204, Mttp, Skil, Bod1l, Ciao3, Naa60, Rpia, Mtf2, Ubald1, Lrrc61, Ldha, Rapgef6, G6pc1, Akap7, Pnrc1, Ing1, Rab43, Ddx24, Atf6, Zfp622, Slc9a1, Dennd4b, Tie1, Hacl1, Btd,
Plekhf2, Sbno2, Btg2, Snx14, Diaph1, Nup153, Cdk11b, Slc35b2, Nvl, Wdr36, Rxrg, Setdb1, Oser1, Gid8, Amacr, Hnrnpf, Wdfy1, Homer3, Ankrd11, Srp19, Bms1, Tjp2, Susd6, Zfand2b, Rpl21,
Nopchap1, Gbp9, Uap1, Taf1c, Shld1, Abhd11, Apof, Rps12, Rrm1, Rab13, Nolc1, Tmem167b, Pnp, Gale, Steap3, Eef2, Tut1, Sult2a8, Rpl13a, Retsat, Elmod3, Pgm1, Cfh, H2ac18, Akap10,
Elmo2, Ergic2, Rmnd5a, Nop14, Grk4, Npas4, Ndrg2, Rasgrp2, Rint1, Cyrib, Wwox, Pik3ca, Eif4a1, Plin3, Txnl4b, Dhx38, Sgta, Sec31a, Shoc2, Bbip1, Fkbp1a, Cox7a2, Srr, Cyp3a59, H2ac19,
Itgb1, Ptpa, Crat, Prlr, C1rl, Trp53, Epn1, Dnajc14, Calu, Gpx1, Slc29a1, Btg1, C1qbp, Gtf2f1, Usp2, N4bp2, Cited2, Mdfic, Ttpa, Slc45a4, Dusp28, Phlpp1, Sqor, Scrib, Rragc,
Opa1, Smg6, Trmo, Slc17a5, Ints4, Fam53c, Txnip, Serf2, Mars1, Sorbs3, Dguok, Mtdh, Nelfa, Cirbp, Retreg1, Pim1, Vapa, Mrps23, C1qc, Slc25a20, Ap1m1, Oga, Cdk13, Rpl15, Nkiras1,
Hibch, Gdi2, Casp8ap2, Knl1, Pim3, Slc33a1, Megf8, Kbtbd3, Atosa, Aasdhppt, Mob4, Cbl, Zfp408, Timm13, Rpl5, Smg8, Snrnp27, Klf10, Cyth1, Yif1b, Ushbp1, Babam1, Tlr4, Cradd, Aff1,
Snx17, Eif2b4, Sh3tc1, Zfp148, Zhx3, Inpp5k, Ino80c, Smad7, Nfe2l2, Rsad1, Faf1, Slc25a32, Dcaf13, Tymp, Stat1, Cct8, Fgd4, Lin54, Slc15a3, Copg1, Dnajb9, Trmt112, Prdx5, Prrg2, Nosip,
Taf13, Fitm2, Lnx2, Rbm47, Uqcc6, Tnrc6b, Cxcl10, Arl6ip1, Srd5a3, Nfe2, Sart1, Cd93, Vps28, Peli1, Gadd45a, Rps7, Ca14, Nol11, Tmem198b, Ccar2, Tent2, A930018P22Rik, Srrm2, Nat10, Slc35a1,
Ilf2, Ino80, Igtp, Abca6, Rps27rt, Gosr2, Sdad1, Echdc3, Mtmr6, Rpl18, Zfp607b, Klhl20, Atox1, Ifi47, Wrap53, Xylb, Prpf6, Hbp1, Soat2, Rpl23, Irgq, Etfrf1, Dnai7, Dnajc10, Vps35l,
Gbp4, Trappc3, Pex12, Slc26a11, Sgsh, Cfp, Pradc1, Cct7, Utp14b, Atp6v1c1, Acsl3, Usp8, Erlin2, S1pr2, Qtrt2, Ccdc191, Slc10a6, Rheb, Brpf1, Ndufa5, Asb15, Nek4, Ptrh2, Rpl26, Eif4ebp2,
Chid1, Acp2, Pcnp, Pipox, Pdk4, Camkk2, Nabp1, Rps3a1, Birc3, Usp48, Mapk6, Palb2, Dctn5, Mrap, Eef1a1, Mrpl45, Hagh, Fahd1, Sf3a3, Pgk1, Klhl33, Eci2, Arl8b, Smpd3, Scrn3,
Cirsr, Hspa1l, Hspa1a, Srsf5, Cox17, Pbld2, Hnrnph3, Zfand5, Leo1, Rrp9, Parp3, Gtf2b, Amotl2, Cebpb, Hbs1l, Cstf2t, Plk2, Cnot4, Cdk12, Comtd1, Atf3, Rdh9, Pparg, Ubap1, Rnf115,
Polr3c, Gpbp1, Psmd8, Oplah, Gabarap, Agbl5, Galm, Mapk14, Aacs, H3f3b, Cdiptos, Cdipt, Gpatch4, Prr5l, Eepd1, Hsd17b4, H4c4, Opa3, Tmem41b, Skp1, Lims2, Wdr18, Arih1, Ranbp2, Ip6k2,
Hinfp, Dgat1, Anxa5, 1810062G17Rik, Riok2, Mrps31, Zbtb10, Atr, 1700065D16Rik, Ing4, Runx1, H3c15, H3c14, Tssk6, Ndufa13, Atad2b, Mtrex, Dhx29, Bri3, Selenok, Rpl22, Abtb1, Elovl6, Gm13285, Entpd1,
Rrp1, Cacybp, Gtf3c6, Inf2, AW549877, Plpp1, Trim47, Shb, Kat6a, Zfand3, Napg, Porcn, Pan2, Sf3b1, Mvd, E2f4, Psmb2, Lnpep, Cox5a, Cd2bp2, Ints6, Med18, Cep350, Med28, Ufl1

Factor: Hdac3 (histone deacetylase 3)
